GO term: heme export
Species: Rattus norvegicus
Database: Gene Ontology annotations
Description: The directed movement of heme out of a cell or organelle.
Identifier: GO:0097037
Parent terms: is a heme transport
Aspect: biological process
Evidence codes: IBA biological aspect of ancestor; IEA electronic annotation; ISO sequence orthology

Genes annotated directly (3):
- Flvcr1 (FLVCR choline and heme transporter 1): involved in, IBA; IEA; ISO
- Slc48a1 (solute carrier family 48 member 1): involved in, ISO
- Flvcr2 (FLVCR choline and putative heme transporter 2): involved in, IBA
